Organism: Homo sapiens
Source: Harmonizome dataset DepMap CRISPR Gene Dependency
Set type: cell line
Association: gene-cell line associations by sensitivity of cell line to gene knockdown
Measurement: relative cell proliferation

Genes (257):
DDI1, MMP27, MMP20, MMP13, LNX1, YPEL2, PDGFD, CFAP300, MMP7, TLDC2, INHBB, ACVR1B, DLGAP4, TMEM72, BPIFA1, TMEM37, CLN8, SLC18A3, KCNA6, CNGB3, NCR3LG1, PLA2G12B, ARAP1, RET, KAT14,
BPIFB2, SUB1, FCRL2, JAK1, SEC11A, PSD4, MMP8, KCNIP3, INSC, IAPP, PROM2, SLC67A2, ALPI, IL1R1, PRDM14, SLC9A4, KIF3B, KCNJ11, TPRA1, AFF3, GHRH, DES, ITGAM, CEP126, SYT9,
GDF2, TBC1D8, PDE2A, MYD88, HK1, VWA3B, SPX, SACS, BPIFA2, IL38, ACP3, COL4A3, BPIFB3, TXNDC17, BPIFA3, PRDX1, ACOT4, TUB, BIRC3, SLCO1B1, CHST1, SEC23A, APOBEC1, CPNE1, MAGEA10,
CRACDL, SLC16A9, GP2, IRX1, ATP2A1, DNMT3B, MARCO, MYO7B, SMARCC1, OPA3, GDF3, MYPOP, RYR3, HADHA, RASL11B, RNF5, SMAD3, MTCL2, AP1B1, BLCAP, NALF2, DNAL4, LRRC20, ZNF644, ATP6V0E1,
PQBP1, UBXN7, G6PD, CD53, ANGPTL5, CCM2L, ABCC10, USP49, SBSPON, OR52L1, PRRX2, SLA2, TBATA, CD1E, DOLPP1, RAD51B, EN1, GNG5, PDGFRA, PRLHR, HDAC7, FGFR1, KCNC4, RAG1, GDPD2,
BTBD9, SH3PXD2A, BEND4, SMYD5, PDZD2, SPR, TSNAXIP1, SLC39A1, SLC29A3, UGT3A2, TSPAN18, EXT2, TRIR, ITGAX, ZNF536, DOK1, FAXDC2, GALT, TTLL9, ELN, FAM91A1, CMPK2, ESCO2, CCDC180, CLEC4D,
ADCY6, HS3ST4, FRS2, FBXW12, EMX2, NTF3, AWAT2, MOGS, CACNB1, LRRC23, CEMIP2, TGFBR1, RAG2, XRCC1, SEMA3F, MRC2, FGF3, CALN1, TP53I11, TIMM17A, CCIN, DDRGK1, LRP3, MMP24, GPR17,
MATR3, SUN5, DYSF, NMNAT3, PYGM, ADAT2, MLNR, TBC1D22B, EPB41L5, APOBEC3H, SSC4D, TM9SF4, DNAI1, SRGN, FCAMR, MLXIPL, EXTL3, IL36G, SPCS1, PKP1, KHDC1L, CLN3, PLTP, SLC16A14, RBM18,
SLC6A5, OR6Y1, TRMT6, ALOX5, ZFX, GNB1, NMUR1, SLCO1A2, PKP2, ACTL9, PARP1, RNF40, ACOX2, HSD17B7, DIRAS3, LIG1, UVRAG, ATAD2, PIGU, PARL, PALB2, SLC22A25, IER3IP1, PFDN4, SLC17A7,
SACK1C, UBL4B, BPIFB6, TEKTL1, PRKAR1A, SORT1, UROC1, OR4K15, AGAP9, ADH5, OR52N5, PBX4, SNAI2, ASTL, TMX2, CDIN1, VSTM2A, CCDC184, LMNA, SOX5, SLC47A2, B9D1, C1S, TIMM8A, BRPF1,
CDH12, TBX10, PRKRIP1, STAT3, ECT2L, SHISAL2A, SLC9A2

Set: LMSU
Stomach Adenocarcinoma cell line (Cancer Dependency Map)
Link: https://depmap.org/portal/cell_line/ACH-000255
